Prostate_Chandran07_208genes
Homo sapiens, GeneSigDB

Table 3 Transcripts with median values with at least 3 fold difference between metastatic and primary tumor samples A patient-specific median expression value was calculated from the multiple samples for each patient. These median values were then compared to the primary tumor expression value and those genes with 3-fold difference between metastatic and primary prostate cancer is shown.

Tissue: Prostate
Study organism: Human
Platform: affy_HG-U95Av2
Source paper: PMID 17430594, table31

Genes (141):
MRPS28, CYBRD1, BOC, PTN, OGN, MSMO1, MAML3, HEXA, EGR3, WNT5B, RALA, RP11-1198D22.1, H3C10, NR4A1, PABPC1, ALDH7A1, NDFIP2, MCC, UBE2H, CELF1, NFATC1, FOS, EGR2, CCN2, FOSB,
GPR75, TSPAN2, CDH10, DONSON, PER3, AXIN2, ENTR1, TBL1XR1, GSTT2, HBB, PKP1, PAMR1, MYG1, EIF1AX, CERKL, DYNC1I2, S100A8, FBXO2, EIF5, BCAS1, CPEB4, NEFH, SMAGP, KRT15, HBA1,
GNMT, GSTO2, SLC22A17, SUMO1, ME3, WFDC2, PKP4, KLF4, TMSB15A, KMT2E, SFRP1, FHOD3, MRGPRF, IER2, PDE5A, RAB34, SEL1L, UTRN, PDGFC, EVA1C, EP400, GPR158, IDNK, NCK2, FN1,
AC020926.1, GOLT1A, EEF1G, WFDC1, ADIRF, CIRBP, SYNPO2, PI15, BMP7, MLLT10, EFS, RAD23B, CD38, LGR4, NBL1, HSD17B12, PODN, ALOX15B, ACYP2, COL8A2, FMOD, CCN3, MN1, MRRF, KLK11,
MYLK, PDLIM5, MAP4K4, AR, UPK3A, EPHB6, CAMSAP1, IRAG1, MYO5B, EPB41L5, PCBP2, BTG2, DLG1, SMTN, ISL1, MOXD1, EFEMP2, PSD3, PPP4R2, SRPK1, NFATC2IP, SPP1, NCOA1, HSPB8, PPP1R14A,
ZFP36, LSAMP, SSPN, PGM5, RLN1, CACHD1, DAPK1, SORBS1, AZGP1, FAM3B, GALNT7, DUSP1, FUS, SLC20A2, KRT5, BIRC6
